glyceraldehyde-3-phosphate dehydrogenase (NAD+) (phosphorylating) activity
Drosophila melanogaster, Gene Ontology annotations

Catalysis of the reaction: D-glyceraldehyde 3-phosphate + phosphate + NAD+ = 3-phospho-D-glyceroyl phosphate + NADH + H+.

Identifier: GO:0004365
Parent terms: is a glyceraldehyde-3-phosphate dehydrogenase (phosphorylating, [NAD(P)+] ) activity
Aspect: molecular function
Evidence codes: IBA biological aspect of ancestor; IEA electronic annotation; IGI genetic interaction

Genes annotated directly (4):
- CG9010 (uncharacterized protein): enables, IEA; IBA
- CG9467 (uncharacterized protein): enables, IEA
- Gapdh1 (Glyceraldehyde 3 phosphate dehydrogenase 1): enables, IGI with Gapdh2 PMID:2984203; IEA; IBA
- Gapdh2 (Glyceraldehyde 3 phosphate dehydrogenase 2): enables, IGI with Gapdh1 PMID:2984203; IEA; IBA
